cold acclimation
Canis lupus familiaris, Gene Ontology annotations

Any process that increases freezing tolerance of an organism in response to low, nonfreezing temperatures.

Identifier: GO:0009631
Parent terms: is a response to cold
Aspect: biological process
Evidence codes: IEA electronic annotation

Genes annotated directly (2):
- APPL2 (adaptor protein, phosphotyrosine interacting with PH domain and leucine zipper 2): involved in, IEA
- SAXO1 (stabilizer of axonemal microtubules 1): involved in, IEA
